Organism: Homo sapiens
Source: DisGeNET, all sources
Class: Congenital Abnormality

Score 0.1 to 0.3 (2):
- SLC46A1 (solute carrier family 46 member 1)
- SF3B2 (splicing factor 3b subunit 2)

Score below 0.1, mostly text-mined (6):
ALB, FGF8, MYT1, OTX2, CHD7, PLCD3

Disease: Hemifacial microsomia
UMLS: C3495417
